hsa-miR-338-3p
Homo sapiens, Harmonizome dataset TargetScan Predicted Nonconserved microRNA Targets

Link: http://www.targetscan.org/cgi-bin/targetscan/vert_70/targetscan.cgi?mirg=hsa-miR-338-3p
Set type: microRNA
Association: target gene-microRNA associations predicted using nonconserved miRNA seed sequences
Measurement: association by computational motif search

Genes (483):
INTS6L, PRELID3A, HDIP1, TATDN3, ZNF493, SREK1, IDNK, NEK4, ABCC12, HIF1A, LRRC8B, KCND2, PREX2, DSC3, CC2D2B, OR52K1, LRRC66, COPS4, TAX1BP3, PAGE5, SLC30A9, KNOP1, RAB23, SNX2, C5orf47,
MBD5, VMA21, MOSPD2, FAAH2, NAP1L1, MS4A6E, SLC16A14, ZNF676, ACSM5, ZNF217, DNAJB2, COPG2, MAGEA5P, C10orf90, LDHA, SURF1, NET1, ZNF257, FUS, B4GALT6, STYK1, KRTAP19-3, RELL1, TAF9, SEPTIN8,
APCDD1, LOC100533997, WDR89, LPA, PROSER2, MTHFD1L, TPD52L3, DAP3, CRISP1, PPP1R1A, TYW3, AVPR1A, CCDC134, IER3IP1, FDXR, CASP14, PAOX, CZIB, PFAS, NPHP4, ZFAND2B, CEACAM6, SCN1A, MTRNR2L4, HNF4G,
TMEM132B, LILRA5, RGS7, CFHR5, RSL24D1, NWD2, CHAF1A, MTRR, LRRTM4, TIMM8A, RHO, B4GALT3, PLG, ZNF732, CACNB4, FN3KRP, ABRAXAS1, NDUFV1, F8, CYP27B1, ZNF208, ZMAT2, LCP1, LYRM2, IMP3,
ZNF737, PTEN, ARFGAP1, FRMD3, FAM120A, TSEN2, GREM2, HPS4, KCNG4, RNF157, MGAT4A, INSL3, P2RY2, CHRNA4, SLC25A20, TMEM196, LEPROT, NUP214, GCFC2, SH3D19, CHST12, COBL, LRRTM3, MXRA7, TMEM192,
YKT6, EPHA10, LOC100287036, BPNT2, METTL2B, GCNA, PSMD8, C11orf86, SORL1, PKHD1, PIK3IP1, ZNF564, MAPRE1, HHAT, CACNA2D4, SELENOH, CLASP2, DIMT1, SLC20A2, AVEN, TRAF5, RTL3, SLC26A11, CCDC144NL, BORCS7,
CLN8, FAM131B, TNFSF11, ULBP1, PLEKHA5, ANKRD37, SPRR3, ZC3H12C, GABPB1, KLHL42, NDP, TIFA, AGL, ZFP2, PIP5K1A, CYP27C1, CXCR5, DCAF5, FKBP1A, IFI27L1, TRPC6, HNRNPF, PAPPA, DMRTA1, GINS3,
ZNRF1, EIF2B3, MYH15, RNF212, YWHAB, ZNF559, BLM, SRRM5, RRP1B, ZNF30, ARHGEF37, SLC2A10, BLOC1S2, SCAI, GNL1, LRIG2, SNRPE, DND1, RIMOC1, SYTL4, RAB33B, SHE, EXOC5, RWDD4, SLK,
SNX6, SH3BGRL, MTCL1, CCDC152, APOL3, APMAP, SIRT2, KLK2, MCOLN3, LRTOMT, MUC21, ZNF768, MPP7, ERCC6L2, SNUPN, APIP, CXCR4, KLB, CTDSP2, PKM, DCAF17, PRSS54, RIC1, MLKL, NPY5R,
BBS2, ZNF76, GPD2, ERMN, MKX, GNA13, ZNF582, ABI1, CYB561D2, COA4, CA7, MYH7, SLC43A3, KIFBP, THBS1, TMEM42, UTS2B, SRP19, ATG5, ANGPTL2, CLHC1, RBMX, VAMP3, MIPOL1, ZNF483,
PTP4A2, GZMK, PDCD2, WDR20, ABCA12, CNST, ZPLD1, TRIP13, PM20D1, ZNF594, THEM4, EVC, PYCR2, PFKFB2, POLD3, XG, P4HB, SLC26A8, SCML4, KIF3A, PTGIR, CYCS, PCDHGA11, MPP1, ZDHHC15,
ARFGAP3, ADAMTS15, LTK, ZNF845, GASK1B, SLC26A7, ASB8, C6orf62, ENAH, SNAP47, TAGLN2, BTAF1, GNAI3, GTF2B, IDE, CDRT4, ZWINT, MYO9B, HHIPL1, ANKS4B, RGS16, CLCN3, TLL1, FLT1, POLR3H,
USH2A, ST8SIA1, ANKDD1A, ZNF470, PDE4DIP, KCTD15, ZNF234, LRRC27, CCDC28A, HSPE1-MOB4, KRTAP17-1, GBP5, SLC34A1, ST18, LMO3, NOL9, ABHD18, SERPINA5, TET1, CD34, ALDH1A2, ENTPD1, LILRA2, GYG2, SLC8B1,
NIPSNAP3B, TMTC3, PDGFRB, MOB4, RBMXL1, SNRK, EML4, GRIA2, GPRIN3, SLC71A1, SLC39A14, GGACT, MIR646HG, PPP1R17, NTRK2, DEFB125, SERTM1, ARFGEF2, RIMS1, BMX, C19orf12, ALKBH5, ZNF136, STXBP5, TMCO1,
AP1S3, DNAJB6, MRPS23, MAP3K21, SRI, CDH5, CMKLR1, TTPAL, LRRC8E, PLAC8, EPAS1, PABIR2, DDIT4L, COX15, C20orf203, CCDC68, DIP2A, TRMT11, GPM6B, PRRC2C, GATA4, NCOR1, CREG1, ZBTB5, DGKB,
ZNF286A, SLC2A3, CNR1, S1PR3, GLDN, IL4R, ZNF474, EEIG2, SEMA4D, AIM2, LRRK1, TRIM58, CLEC4D, ARFIP2, FGB, SLC38A9, ERICH4, ZMYM2, RHPN1, ENTPD8, G6PC2, ELK4, TRIM10, HMGCR, BTF3L4,
KCNJ16, FAF1, AKAP1, EFEMP1, ZNF286B, C1orf53, SUSD4, AP1S2, GIMAP8, CBLN3, HCN1, ARL11, MYL12B, TBX2, FERRY3, DENND5A, CEP68, TRAPPC8, ALDOB, SGCD, MAP2, VAV3, COQ10A, KCNB1, RAB17,
PTGER3, RASA1, PRSS35, LIN9, ZNF347, SNX4, PLAC4, TDG, NEMP1, DNAAF19, PTPRG, BBS7, SUPT7L, PIN4, PDCL3, NDFIP2, IRF6, RBM12B, APOA5, NEMP2, SLC22A23, DENND1B, GFPT1, TNK1, ATP2B1,
FAM124A, TMOD1, MARCHF7, TANK, PRSS16, GLIPR1, TAF1, TAP1, APEX2, ABHD17B, UNC5D, SPICE1, ODF2L, KCNH8, RXFP2, NIPSNAP1, EXOC3-AS1, TSPAN6, RBP1, TTC14, FILIP1, AKTIP, ZZZ3, CTSE, ADD2,
EXOSC10, DSCC1, SRFBP1, PPOX, FANCE, MAP4K3, FANCC, TP53
